Structure: lower eyelid mesenchyme
Species: Mus musculus
Database: Alliance of Genome Resources curated wild-type expression
Identifier: EMAPA:17833
Parent terms: is a eyelid mesenchyme; part of lower eyelid
Aspect: anatomical structure

Genes expressed here (11):
- Foxl2 (forkhead box L2): (TS22, RNA in situ) PMID:11175783
- Lgr4 (leucine-rich repeat-containing G protein-coupled receptor 4): (TS22, knock-in reporter) PMID:18487371
- Mapk1 (mitogen-activated protein kinase 1): (TS22, immunohistochemistry) PMID:24055172
- Mapk3 (mitogen-activated protein kinase 3): (TS22, immunohistochemistry) PMID:24055172
- Nr3c1 (nuclear receptor subfamily 3, group C, member 1): (TS23, immunohistochemistry); (TS22, immunohistochemistry)
- Osr1 (odd-skipped related transcription factor 1): (TS21, RNA in situ) PMID:19389375
- Osr2 (odd-skipped related 2): (TS21, RNA in situ) PMID:19389375
- Pdgfra (platelet derived growth factor receptor, alpha polypeptide): (TS22, RNA in situ) PMID:1451656
- Prrx2 (paired related homeobox 2): (TS22, RNA in situ) PMID:1680375
- Runx1 (runt related transcription factor 1): (TS22, immunohistochemistry) PMID:11731260
- Runx3 (runt related transcription factor 3): (TS22, immunohistochemistry) PMID:11731260
